Disease: muscular dystrophy, limb-girdle, autosomal recessive 27
Species: Homo sapiens
Database: GenCC gene-disease validity submissions
Identifier: MONDO:0030456

Genes (1):
- JAG2 (jagged canonical Notch ligand 2): strong (autosomal recessive, Labcorp Genetics (formerly Invitae)) PMID:33861953; strong (autosomal recessive, G2P) PMID:33861953; strong (autosomal recessive, PanelApp Australia) PMID:33861953
